GO term: cardiac right ventricle formation
Species: Homo sapiens
Database: Gene Ontology annotations
Description: The developmental process pertaining to the initial formation of a right cardiac ventricle from unspecified parts.
Identifier: GO:0003219
Parent terms: is a cardiac ventricle formation; part of cardiac right ventricle morphogenesis
Aspect: biological process
Evidence codes: IEA electronic annotation; IMP mutant phenotype

Genes annotated directly (2):
- HAND1 (heart and neural crest derivatives expressed 1): involved in, IMP PMID:18276607
- HAND2 (heart and neural crest derivatives expressed 2): involved in, IEA
